OGG1 (Homo sapiens): relations recorded in curated interaction databases

OGG1 interacts with APLNR (IntAct/BioGRID) [PMID 28514442, 33961781]; CHD4 (BioGRID) [PMID 28486105]; CHGB (IntAct/BioGRID/HPRD) [PMID 16169070]; ERCC6 (BioGRID) [PMID 20100872]; ERCC8 (BioGRID) [PMID 20100872]; HUS1 (BioGRID) [PMID 19615952]; NEDD4L (BioGRID) [PMID 33282879]; NHLRC3 (BioGRID) [PMID 33961781]; PRKCA (BioGRID/HPRD) [PMID 12034821]; RAD1 (BioGRID) [PMID 19615952]; RAD23B (HPRD) [PMID 16957781]; RAD9A (BioGRID) [PMID 19615952]; RIGI (BioGRID) [PMID 32513696]; SNRPF (IntAct/BioGRID) [PMID 17353931]; XPC (IntAct/HPRD) [PMID 16957781]; XRCC1 (BioGRID/HPRD) [PMID 12933815].